Organism: Bos taurus
Source: Gene Ontology annotations
Aspect: biological process
Evidence codes: IEA electronic annotation

Genes annotated directly (2):
- OSBPL10 (oxysterol binding protein like 10): involved in, IEA
- OSBPL9 (oxysterol binding protein like 9): involved in, IEA

GO term: phospholipid transfer to membrane
The transfer of a phospholipid from its site of synthesis to the plasma membrane.
Identifier: GO:0006649
Parent terms: is a phospholipid transport; part of membrane organization
